Organism: Homo sapiens
Source: miEAA, GO Annotations indirect mature

microRNAs (105):
hsa-miR-100-5p hsa-miR-1233-5p hsa-miR-124-3p hsa-miR-1273h-5p hsa-miR-128-3p hsa-miR-1296-5p hsa-miR-1324 hsa-miR-149-3p hsa-miR-181b-5p hsa-miR-1915-3p hsa-miR-193b-3p hsa-miR-196a-3p hsa-miR-2115-3p hsa-miR-218-2-3p hsa-miR-221-3p hsa-miR-2682-5p hsa-miR-26b-5p hsa-miR-2909 hsa-miR-29b-1-5p hsa-miR-30b-3p hsa-miR-31-5p hsa-miR-3120-3p hsa-miR-3158-3p hsa-miR-324-3p hsa-miR-326
hsa-miR-331-3p hsa-miR-34b-5p hsa-miR-361-5p hsa-miR-3689a-3p hsa-miR-3689b-3p hsa-miR-3689c hsa-miR-3927-5p hsa-miR-423-3p hsa-miR-4269 hsa-miR-4446-3p hsa-miR-449c-5p hsa-miR-4514 hsa-miR-4528 hsa-miR-4692 hsa-miR-4721 hsa-miR-4726-3p hsa-miR-4728-5p hsa-miR-4742-5p hsa-miR-4796-3p hsa-miR-484 hsa-miR-505-3p hsa-miR-506-5p hsa-miR-5088-5p hsa-miR-520g-3p hsa-miR-520h
hsa-miR-526b-5p hsa-miR-545-3p hsa-miR-545-5p hsa-miR-548a-5p hsa-miR-548ab hsa-miR-548ad-5p hsa-miR-548ae-5p hsa-miR-548ak hsa-miR-548am-5p hsa-miR-548ap-5p hsa-miR-548aq-5p hsa-miR-548ar-5p hsa-miR-548as-5p hsa-miR-548au-5p hsa-miR-548av-5p hsa-miR-548ay-5p hsa-miR-548b-5p hsa-miR-548bb-5p hsa-miR-548c-5p hsa-miR-548d-5p hsa-miR-548h-5p hsa-miR-548i hsa-miR-548j-5p hsa-miR-548k hsa-miR-548l
hsa-miR-548o-5p hsa-miR-548w hsa-miR-548y hsa-miR-559 hsa-miR-584-5p hsa-miR-615-3p hsa-miR-623 hsa-miR-651-3p hsa-miR-671-5p hsa-miR-6715b-5p hsa-miR-6764-5p hsa-miR-6778-5p hsa-miR-6779-5p hsa-miR-6780a-5p hsa-miR-6785-5p hsa-miR-6799-5p hsa-miR-6840-3p hsa-miR-6883-5p hsa-miR-6884-3p hsa-miR-7-5p hsa-miR-7106-5p hsa-miR-7153-3p hsa-miR-758-5p hsa-miR-766-3p hsa-miR-7977
hsa-miR-8054 hsa-miR-877-3p hsa-miR-892c-5p hsa-miR-92a-2-5p hsa-miR-941

microRNA set: DNA end binding (GO:0045027)
